Organism: Candida albicans SC5314
Source: Gene Ontology annotations
Aspect: cellular component
Evidence codes: IBA biological aspect of ancestor

Genes annotated directly (2):
- HFL2: part of, IBA
- NCB2: part of, IBA

GO term: negative cofactor 2 complex
A heterodimeric protein complex that can stably associate with TATA-binding protein on promoters, thereby preventing the assembly of transcription factors TFIIA and TFIIB and leading to repression of RNA polymerase II transcription. The two subunits, NC2alpha (Drap1) and NC2beta (Dr1), dimerize through histone fold domains of the H2A/H2B type present in the amino termini.
Identifier: GO:0017054
Parent terms: is a RNA polymerase II transcription repressor complex
